microRNA set: somite development
Species: Mus musculus
Database: miEAA, miRPathDB GO Biological process mature

microRNAs (2):
mmu-miR-291a-5p mmu-miR-291b-5p
